Organism: Homo sapiens
Source: miEAA, GO Annotations indirect mature

microRNAs (4):
hsa-miR-330-3p, hsa-miR-744-5p, hsa-miR-23a-3p, hsa-miR-218-5p

microRNA set: negative regulation of lamellipodium assembly (GO:0010593)
